Organism: Homo sapiens
Source: Harmonizome dataset CTD Gene-Chemical Interactions
Set type: chemical
Association: gene-chemical associations by manual literature curation
Measurement: association by literature curation

Genes (8):
- MMP9 (matrix metallopeptidase 9)
- RELA (RELA proto-oncogene, NF-kB subunit)
- SELE (selectin E)
- HMOX1 (heme oxygenase 1)
- PTPN6 (protein tyrosine phosphatase non-receptor type 6)
- KDR (kinase insert domain receptor)
- MAPK1 (mitogen-activated protein kinase 1)
- VCAM1 (vascular cell adhesion molecule 1)

Set: 16-(4-fluorophenoxy)lipoxin A4
Link: http://ctdbase.org/detail.go?type=chem&acc=C447621
